Relations of Homo sapiens ATP2A1 in curated interaction databases, through Pathway Commons

ATP2A1 interacts with ABCB8 (BioGRID) [PMID 33961781]; ABCC1 (BioGRID) [PMID 34079125]; ABCD1 (BioGRID) [PMID 33961781]; ABCD3 (BioGRID) [PMID 33961781]; ABHD12 (BioGRID) [PMID 33961781, 34079125]; ABTB2 (BioGRID) [PMID 33961781]; ACBD3 (BioGRID) [PMID 34079125]; ACBD5 (BioGRID) [PMID 34079125]; ACSL3 (BioGRID) [PMID 34079125]; ADCY9 (BioGRID) [PMID 34079125]; AGO2 (BioGRID) [PMID 29955039]; AGPAT1 (BioGRID) [PMID 34079125]; AGPAT3 (BioGRID) [PMID 34079125]; AGR2 (BioGRID) [PMID 30575818]; ALDH3A2 (BioGRID) [PMID 34079125]; ALG10 (BioGRID) [PMID 33961781]; ALG9 (BioGRID) [PMID 34079125]; ANKLE2 (BioGRID) [PMID 34079125]; ANO10 (BioGRID) [PMID 34079125]; ANO6 (BioGRID) [PMID 34079125]; ANO8 (BioGRID) [PMID 34079125]; AP2A1 (BioGRID) [PMID 34079125]; APBB1 (BioGRID) [PMID 34079125]; APOL2 (BioGRID) [PMID 34079125]; APP (BioGRID) [PMID 34079125].
ATP2A1 interacts with APPL1 (IntAct/BioGRID) [PMID 23414517]; ARF6 (BioGRID) [PMID 34079125]; ARFGAP2 (BioGRID) [PMID 34079125]; ARFGAP3 (BioGRID) [PMID 34079125]; ARHGAP1 (BioGRID) [PMID 34079125]; ARL6IP5 (BioGRID) [PMID 34079125]; ARL8B (BioGRID) [PMID 33961781]; ARMCX3 (BioGRID) [PMID 33961781]; ATL1 (BioGRID) [PMID 34079125]; ATL2 (BioGRID) [PMID 34079125]; ATOH1 (BioGRID) [PMID 27542412]; ATP13A1 (BioGRID) [PMID 34079125]; ATP2A2 (BioGRID) [PMID 31536960, 33961781, 34079125]; ATP2A3 (BioGRID) [PMID 33961781]; ATP2B1 (BioGRID) [PMID 34079125]; ATP2B4 (BioGRID) [PMID 34079125]; ATP6AP2 (BioGRID) [PMID 34079125]; ATP9A (BioGRID) [PMID 33961781]; AUP1 (BioGRID) [PMID 34079125]; B4GALNT3 (BioGRID) [PMID 33961781]; BCAP31 (BioGRID) [PMID 34079125]; BET1 (BioGRID) [PMID 34079125]; BNIP1 (BioGRID) [PMID 34079125]; BRD7 (BioGRID) [PMID 30940648]; BRI3BP (BioGRID) [PMID 34079125].
ATP2A1 interacts with BSG (BioGRID) [PMID 31536960, 34079125]; C2CD2L (BioGRID) [PMID 34079125]; C3orf33 (BioGRID) [PMID 33961781]; C5orf24 (BioGRID) [PMID 33961781]; C6orf47 (BioGRID) [PMID 34079125]; CAMLG (BioGRID) [PMID 34079125]; CANT1 (BioGRID) [PMID 33961781]; CANX (BioGRID) [PMID 31536960, 34079125]; CCDC47 (BioGRID) [PMID 34079125]; CCPG1 (BioGRID) [PMID 34079125]; CCR8 (IntAct/BioGRID) [PMID 28298427]; CDK5RAP3 (BioGRID) [PMID 34079125]; CDKAL1 (BioGRID) [PMID 34079125]; CERS1 (BioGRID) [PMID 34079125]; CERS2 (BioGRID) [PMID 34079125]; CFTR (IntAct/BioGRID) [PMID 17110338, 26618866]; CHMP7 (BioGRID) [PMID 34079125]; CHP1 (BioGRID) [PMID 34079125]; CISD2 (BioGRID) [PMID 34079125]; CIT (BioGRID) [PMID 31586073]; CKAP4 (BioGRID) [PMID 33961781, 34079125]; CLCC1 (BioGRID) [PMID 34079125]; CLCN7 (BioGRID) [PMID 34079125]; CLDND1 (BioGRID) [PMID 33961781]; CLGN (BioGRID) [PMID 34079125].
ATP2A1 interacts with CLMN (BioGRID) [PMID 34079125]; CLPTM1 (BioGRID) [PMID 34079125]; CLPTM1L (BioGRID) [PMID 34079125]; COA1 (BioGRID) [PMID 33961781]; COPA (BioGRID) [PMID 34079125]; COX15 (IntAct/BioGRID) [PMID 29128334]; CPD (BioGRID) [PMID 34079125]; CPT1A (BioGRID) [PMID 33961781]; CST6 (BioGRID) [PMID 33961781]; CUL3 (IntAct/BioGRID) [PMID 21145461]; CUX1 (BioGRID) [PMID 33961781]; CYB5A (BioGRID) [PMID 34079125]; CYB5B (BioGRID) [PMID 34079125]; CYB5R1 (BioGRID) [PMID 33961781, 34079125]; CYB5R3 (BioGRID) [PMID 34079125]; CYC1 (BioGRID) [PMID 33961781]; CYP51A1 (BioGRID) [PMID 34079125]; DDHD2 (BioGRID) [PMID 34079125]; DDRGK1 (BioGRID) [PMID 34079125]; DDX19B (BioGRID) [PMID 33961781]; DDX24 (BioGRID) [PMID 34079125]; DDX39A (BioGRID) [PMID 32393512]; DEPDC1B (BioGRID) [PMID 34079125]; DGAT1 (BioGRID) [PMID 33961781]; DHCR24 (BioGRID) [PMID 34079125].
ATP2A1 interacts with DHRS7 (BioGRID) [PMID 34079125]; DLST (IntAct/BioGRID) [PMID 29128334]; DNAJC1 (BioGRID) [PMID 34079125]; DNAJC16 (BioGRID) [PMID 34079125]; DNAJC19 (BioGRID) [PMID 33961781]; DPF2 (BioGRID) [PMID 28533407]; DPY19L1 (BioGRID) [PMID 34079125]; DSC2 (BioGRID) [PMID 34079125]; DUSP7 (BioGRID) [PMID 28675297]; ECT2 (BioGRID) [PMID 31586073]; EI24 (BioGRID) [PMID 34079125]; EIF2AK3 (BioGRID) [PMID 34079125]; ELOVL2 (BioGRID) [PMID 34079125]; EMC2 (BioGRID) [PMID 34079125]; EMC7 (BioGRID) [PMID 34079125]; EMC8 (BioGRID) [PMID 34079125]; EMD (BioGRID) [PMID 34079125]; ENTPD2 (BioGRID) [PMID 33961781]; ENTPD4 (BioGRID) [PMID 33961781]; ESYT1 (BioGRID) [PMID 34079125]; ESYT2 (BioGRID) [PMID 34079125]; EXOG (BioGRID) [PMID 33961781]; EXT1 (BioGRID) [PMID 33961781]; EZH2 (BioGRID) [PMID 36517590]; FADS2 (BioGRID) [PMID 34079125].
ATP2A1 interacts with FAF2 (BioGRID) [PMID 34079125]; FAM114A2 (BioGRID) [PMID 34079125]; FAM162A (BioGRID) [PMID 33961781]; FAR2 (BioGRID) [PMID 33961781]; FDFT1 (BioGRID) [PMID 34079125]; FKBP8 (BioGRID) [PMID 34079125]; FLVCR1 (BioGRID) [PMID 34079125]; FNDC3A (BioGRID) [PMID 34079125]; FRAS1 (BioGRID) [PMID 34079125]; GBA2 (BioGRID) [PMID 34079125]; GCNT2 (IntAct/BioGRID) [PMID 26186194, 28514442, 33961781]; GGCX (BioGRID) [PMID 34079125]; GGT7 (BioGRID) [PMID 34079125]; GJA1 (BioGRID) [PMID 34079125]; GLB1L2 (BioGRID) [PMID 33961781]; GNL3L (BioGRID) [PMID 33961781]; GOLIM4 (BioGRID) [PMID 33961781]; GOLM1 (BioGRID) [PMID 33961781]; GORASP2 (BioGRID) [PMID 34079125]; GOSR2 (BioGRID) [PMID 34079125]; GPAT3 (BioGRID) [PMID 33961781, 34079125]; GPAT4 (BioGRID) [PMID 34079125]; GPD2 (BioGRID) [PMID 33961781]; GPR89A (BioGRID) [PMID 33961781, 34079125]; GPR89B (BioGRID) [PMID 33961781, 34079125].
ATP2A1 interacts with GRAMD1A (BioGRID) [PMID 34079125]; GRAMD4 (BioGRID) [PMID 34079125]; GRTP1 (IntAct/BioGRID) [PMID 28514442]; H4C1 (IntAct/BioGRID) [PMID 28514442]; H4C11 (IntAct/BioGRID) [PMID 28514442]; H4C12 (IntAct/BioGRID) [PMID 28514442]; H4C13 (IntAct/BioGRID) [PMID 28514442]; H4C14 (IntAct/BioGRID) [PMID 28514442]; H4C15 (IntAct/BioGRID) [PMID 28514442]; H4C16 (IntAct/BioGRID) [PMID 28514442]; H4C2 (IntAct/BioGRID) [PMID 28514442]; H4C3 (IntAct/BioGRID) [PMID 28514442]; H4C4 (IntAct/BioGRID) [PMID 28514442]; H4C5 (IntAct/BioGRID) [PMID 28514442]; H4C6 (IntAct/BioGRID) [PMID 28514442]; H4C8 (IntAct/BioGRID) [PMID 28514442]; H4C9 (IntAct/BioGRID) [PMID 28514442]; HACD2 (BioGRID) [PMID 33961781]; HACD3 (BioGRID) [PMID 34079125]; HADHB (BioGRID) [PMID 33961781]; HLA-A (BioGRID) [PMID 34079125]; HLA-C (BioGRID) [PMID 34079125]; HLA-DQA1 (BioGRID) [PMID 33961781]; HLA-DQB1 (BioGRID) [PMID 33961781]; HM13 (BioGRID) [PMID 34079125].
ATP2A1 interacts with HMGB1 (IntAct/BioGRID) [PMID 28514442]; HMGCR (BioGRID) [PMID 34079125]; HMOX2 (BioGRID) [PMID 34079125]; HS2ST1 (BioGRID) [PMID 33961781]; HSPB8 (IntAct/BioGRID) [PMID 32707033]; IGF2R (BioGRID) [PMID 34079125]; IKBIP (BioGRID) [PMID 34079125]; INF2 (BioGRID) [PMID 34079125]; IPO5 (BioGRID) [PMID 34079125]; IRS1 (HPRD) [PMID 9295312]; IRS2 (HPRD) [PMID 9295312]; ITGA6 (BioGRID) [PMID 34079125]; ITGAV (BioGRID) [PMID 34079125]; ITGB1 (BioGRID) [PMID 34079125]; ITM2B (BioGRID) [PMID 34079125]; ITPR1 (BioGRID) [PMID 34079125]; ITPR2 (BioGRID) [PMID 34079125]; ITPR3 (BioGRID) [PMID 22939629, 34079125]; JPH1 (BioGRID) [PMID 34079125]; JUN (IntAct) [PMID 25609649]; KIF14 (BioGRID) [PMID 31586073]; KIF20A (BioGRID) [PMID 31586073]; KRT39 (BioGRID) [PMID 33961781]; KTN1 (BioGRID) [PMID 34079125]; LATS1 (BioGRID) [PMID 33961781].
ATP2A1 interacts with LBR (BioGRID) [PMID 34079125]; LEMD2 (BioGRID) [PMID 33961781]; LEMD3 (BioGRID) [PMID 33961781, 34079125]; LETMD1 (BioGRID) [PMID 33961781]; LGR4 (BioGRID) [PMID 24639526]; LHX3 (BioGRID) [PMID 33961781]; LMAN1 (BioGRID) [PMID 34079125]; LMF2 (BioGRID) [PMID 34079125]; LNPEP (BioGRID) [PMID 34079125]; LNPK (BioGRID) [PMID 34079125]; LPAR1 (BioGRID) [PMID 33961781]; LPCAT1 (BioGRID) [PMID 34079125]; LRIG2 (BioGRID) [PMID 34079125]; LRRC59 (BioGRID) [PMID 34079125]; LRRC8A (BioGRID) [PMID 34079125]; LRRCC1 (IntAct/BioGRID) [PMID 28514442, 33961781]; LSG1 (BioGRID) [PMID 34079125]; MACO1 (BioGRID) [PMID 34079125]; MAGT1 (BioGRID) [PMID 34079125]; MAP1B (BioGRID) [PMID 35777956]; MBOAT2 (BioGRID) [PMID 34079125]; MBOAT7 (BioGRID) [PMID 34079125]; MDN1 (BioGRID) [PMID 34079125]; MECOM (BioGRID) [PMID 33961781]; METTL14 (IntAct/BioGRID) [PMID 29507755].
ATP2A1 interacts with MIA3 (BioGRID) [PMID 34079125]; MICU1 (BioGRID) [PMID 33961781]; MMGT1 (BioGRID) [PMID 34079125]; MOSPD2 (BioGRID) [PMID 34079125]; MRAP2 (BioGRID) [PMID 33961781]; MTDH (BioGRID) [PMID 34079125]; MUL1 (BioGRID) [PMID 33961781]; MXRA7 (BioGRID) [PMID 34079125]; NAT14 (BioGRID) [PMID 33961781]; NDC1 (BioGRID) [PMID 34079125]; NDUFA3 (BioGRID) [PMID 33961781]; NOC2L (BioGRID) [PMID 34079125]; NOMO1 (BioGRID) [PMID 33961781]; NOTCH2 (BioGRID) [PMID 34079125]; NPTN (BioGRID) [PMID 31536960, 33961781]; NSDHL (BioGRID) [PMID 34079125]; NSUN5 (BioGRID) [PMID 33961781]; NUP155 (BioGRID) [PMID 34079125]; NUP210 (BioGRID) [PMID 34079125]; NUP35 (BioGRID) [PMID 34079125]; OPALIN (BioGRID) [PMID 33961781]; ORC5 (BioGRID) [PMID 33961781]; OSBPL2 (BioGRID) [PMID 34079125]; OSBPL8 (BioGRID) [PMID 34079125]; OSTC (BioGRID) [PMID 33961781].
ATP2A1 interacts with PAGE4 (BioGRID) [PMID 32698014]; PAK6 (IntAct/BioGRID) [PMID 32707033]; PCK1 (BioGRID) [PMID 21726808]; PDE3B (BioGRID) [PMID 34079125]; PDHA1 (IntAct/BioGRID) [PMID 29128334]; PDZD8 (BioGRID) [PMID 34079125]; PEX10 (BioGRID) [PMID 33961781]; PEX16 (BioGRID) [PMID 33961781]; PGRMC1 (BioGRID) [PMID 34079125]; PGRMC2 (BioGRID) [PMID 34079125]; PIEZO1 (BioGRID) [PMID 33961781]; PIGW (BioGRID) [PMID 33961781]; PKMYT1 (BioGRID) [PMID 34079125]; PLD3 (BioGRID) [PMID 34079125]; PLN (BioGRID/HPRD) [PMID 10551848, 11526231, 12032137]; PLXNB2 (BioGRID) [PMID 34079125]; POR (BioGRID) [PMID 34079125]; PRAF2 (BioGRID) [PMID 34079125]; PREB (BioGRID) [PMID 34079125]; PRKCD (BioGRID) [PMID 34079125]; PTPMT1 (BioGRID) [PMID 33961781]; PTPN1 (BioGRID) [PMID 34079125]; PTPN2 (BioGRID) [PMID 34079125]; PTPRM (BioGRID) [PMID 28675297]; PXMP2 (BioGRID) [PMID 33961781].
ATP2A1 interacts with RAB23 (BioGRID) [PMID 34079125]; RAB3B (BioGRID) [PMID 34079125]; RAB3GAP1 (BioGRID) [PMID 34079125]; RAB3GAP2 (BioGRID) [PMID 34079125]; RAB7A (BioGRID) [PMID 34079125]; RABL3 (BioGRID) [PMID 34079125]; REEP2 (BioGRID) [PMID 34079125]; REEP5 (BioGRID) [PMID 34079125]; RER1 (BioGRID) [PMID 34079125]; RETREG1 (BioGRID) [PMID 34079125]; RFT1 (BioGRID) [PMID 34079125]; RIGI (BioGRID) [PMID 32513696]; RINT1 (BioGRID) [PMID 34079125]; RNF167 (IntAct/BioGRID) [PMID 23414517]; RNF31 (BioGRID) [PMID 27545878]; ROGDI (IntAct/BioGRID) [PMID 26186194, 28514442, 33961781]; RPN1 (BioGRID) [PMID 34079125]; RPS27L (BioGRID) [PMID 34079125]; RRBP1 (BioGRID) [PMID 34079125]; RSPH6A (BioGRID) [PMID 33961781]; RTN1 (BioGRID) [PMID 34079125]; RTN3 (BioGRID) [PMID 34079125]; RTN4 (BioGRID) [PMID 34079125]; RUFY1 (BioGRID) [PMID 36282215]; RUSF1 (BioGRID) [PMID 34079125].
ATP2A1 interacts with SAR1A (BioGRID) [PMID 34079125]; SAR1B (BioGRID) [PMID 34079125]; SCARB1 (BioGRID) [PMID 34079125]; SCD5 (BioGRID) [PMID 34079125]; SCFD1 (BioGRID) [PMID 34079125]; SEC16A (BioGRID) [PMID 34079125]; SEC22B (BioGRID) [PMID 34079125]; SEC24A (BioGRID) [PMID 34079125]; SEC24B (BioGRID) [PMID 34079125]; SEC61B (BioGRID) [PMID 34079125]; SEC63 (BioGRID) [PMID 34079125]; SELENOS (BioGRID) [PMID 34079125]; SENP2 (BioGRID) [PMID 34079125]; SETDB1 (IntAct/BioGRID) [PMID 26186194, 28514442, 33961781]; SGPL1 (BioGRID) [PMID 34079125]; SH3BGRL (IntAct/BioGRID) [PMID 31980649]; SLC10A7 (BioGRID) [PMID 33961781]; SLC12A2 (BioGRID) [PMID 34079125]; SLC25A17 (BioGRID) [PMID 33961781]; SLC25A24 (BioGRID) [PMID 33961781]; SLC27A4 (BioGRID) [PMID 34079125]; SLC30A7 (BioGRID) [PMID 34079125]; SLC33A1 (BioGRID) [PMID 34079125]; SLC38A2 (BioGRID) [PMID 34079125]; SLC4A2 (BioGRID) [PMID 34079125].
ATP2A1 interacts with SLC6A15 (BioGRID) [PMID 34079125]; SLC9A1 (BioGRID) [PMID 34079125]; SLMAP (BioGRID) [PMID 34079125]; SLN (BioGRID/HPRD) [PMID 12032137, 12692302]; SMIM12 (BioGRID) [PMID 34079125]; SMPD4 (BioGRID) [PMID 34079125]; SNAP29 (BioGRID) [PMID 34079125]; SNAP47 (BioGRID) [PMID 34079125]; SNX19 (BioGRID) [PMID 34079125]; SOAT1 (BioGRID) [PMID 34079125]; SPCS2 (BioGRID) [PMID 34079125]; SPG7 (BioGRID) [PMID 33961781]; SPRTN (BioGRID) [PMID 33567341]; SPTLC1 (BioGRID) [PMID 34079125]; SPTLC2 (BioGRID) [PMID 34079125]; SRPRA (BioGRID) [PMID 34079125]; SRPRB (BioGRID) [PMID 34079125]; SSR1 (BioGRID) [PMID 34079125]; ST6GAL1 (BioGRID) [PMID 33961781]; STBD1 (BioGRID) [PMID 34079125]; STIM1 (BioGRID) [PMID 34079125]; STIM2 (BioGRID) [PMID 34079125]; STOM (BioGRID) [PMID 34079125]; STT3B (BioGRID) [PMID 34079125]; STX18 (BioGRID) [PMID 34079125].
ATP2A1 interacts with STX5 (BioGRID) [PMID 34079125]; SUN1 (BioGRID) [PMID 34079125]; SUPT5H (BioGRID) [PMID 34079125]; SYAP1 (BioGRID) [PMID 34079125]; SYNE1 (BioGRID) [PMID 34079125]; SYNE2 (BioGRID) [PMID 34079125]; TACC1 (BioGRID) [PMID 34079125]; TAPT1 (BioGRID) [PMID 34079125]; TBL2 (BioGRID) [PMID 34079125]; TEX2 (BioGRID) [PMID 34079125]; TEX264 (BioGRID) [PMID 34079125]; TFRC (BioGRID) [PMID 34079125]; TIFAB (IntAct) [PMID 32101751]; TLCD1 (BioGRID) [PMID 33961781]; TLE3 (IntAct/BioGRID) [PMID 28514442]; TM9SF2 (BioGRID) [PMID 34079125]; TM9SF3 (BioGRID) [PMID 34079125]; TMCO1 (BioGRID) [PMID 34079125]; TMEM109 (BioGRID) [PMID 34079125]; TMEM120B (BioGRID) [PMID 33961781]; TMEM143 (BioGRID) [PMID 33961781]; TMEM161A (BioGRID) [PMID 34079125]; TMEM199 (BioGRID) [PMID 34079125]; TMEM201 (BioGRID) [PMID 34079125]; TMEM209 (BioGRID) [PMID 34079125].
ATP2A1 interacts with TMEM214 (BioGRID) [PMID 34079125]; TMEM38B (BioGRID) [PMID 34079125]; TMEM41B (BioGRID) [PMID 34079125]; TMEM97 (BioGRID) [PMID 33961781]; TMPO (BioGRID) [PMID 34079125]; TMX1 (BioGRID) [PMID 34079125]; TMX2 (BioGRID) [PMID 34079125]; TMX3 (BioGRID) [PMID 34079125]; TNFRSF1B (IntAct) [PMID 14743216]; TOR1AIP1 (BioGRID) [PMID 34079125]; TOR1AIP2 (BioGRID) [PMID 34079125]; TPTE (BioGRID) [PMID 28675297]; TRIM13 (BioGRID) [PMID 34079125]; TRPM7 (BioGRID) [PMID 34079125]; TSPAN33 (BioGRID) [PMID 33961781]; TULP3 (IntAct/BioGRID) [PMID 23414517]; TVP23C (BioGRID) [PMID 33961781]; TYW1 (BioGRID) [PMID 34079125]; UBAC2 (BioGRID) [PMID 34079125]; UBE2J1 (BioGRID) [PMID 34079125]; UBIAD1 (BioGRID) [PMID 34079125]; UBR4 (BioGRID) [PMID 34079125]; UBXN4 (BioGRID) [PMID 34079125]; UBXN8 (BioGRID) [PMID 34079125]; UFL1 (BioGRID) [PMID 34079125].
ATP2A1 interacts with UGT8 (BioGRID) [PMID 34079125]; UQCRH (BioGRID) [PMID 33961781]; UQCRQ (BioGRID) [PMID 33961781]; USE1 (BioGRID) [PMID 34079125]; USP11 (BioGRID) [PMID 33567341]; USP33 (BioGRID) [PMID 34079125]; USP9X (BioGRID) [PMID 34079125]; UTP20 (BioGRID) [PMID 34079125]; VAMP2 (BioGRID) [PMID 34079125]; VAMP3 (BioGRID) [PMID 34079125]; VANGL1 (BioGRID) [PMID 34079125]; VANGL2 (BioGRID) [PMID 34079125]; VAPA (BioGRID) [PMID 34079125]; VAPB (BioGRID) [PMID 34079125]; VCAM1 (BioGRID) [PMID 33961781]; VEZT (BioGRID) [PMID 34079125]; VKORC1L1 (BioGRID) [PMID 34079125]; VMP1 (BioGRID) [PMID 28890335, 34079125]; VNN2 (IntAct/BioGRID) [PMID 28514442, 33961781]; VPS35 (BioGRID) [PMID 34079125]; VRK2 (BioGRID) [PMID 34079125]; WDR41 (BioGRID) [PMID 34079125]; WFS1 (BioGRID) [PMID 34079125]; WLS (BioGRID) [PMID 34079125]; WWOX (BioGRID) [PMID 24550385, 30619736].
ATP2A1 interacts with XPO1 (BioGRID) [PMID 34079125]; YIF1A (BioGRID) [PMID 34079125]; YKT6 (BioGRID) [PMID 34079125]; ZC3HAV1 (BioGRID) [PMID 34079125]; ZFYVE27 (BioGRID) [PMID 34079125]; ZMPSTE24 (BioGRID) [PMID 34079125]; ZW10 (BioGRID) [PMID 34079125].
ATP2A1 is in a complex with PLN (CORUM) [PMID 24358354]; SLN (CORUM) [PMID 24358354, 25983321].